# Nfia (nuclear factor I/A) (part 2 of 4)

Organism: Mus musculus
Source: UniBind robust binding sites
Method: ChIP-seq peaks with a well-placed motif match, within 1000 bases of a transcription start site; from most of the collection's experiments

Genes with a site, most supported first, continued:
Lpp, AU015336, Acap2, Ppp1r2, Dlg1, Wdr53, Fbxo45, Rnf168, Rubcn, Fyttd1, Kpna1, ENSMUSG00000086324, Eaf2, Golgb1, Gm49599, Gsk3b, Adprh, ENSMUSG00000097576, Cip2a, Dzip3, Ift57, Nfkbiz, Cep97, Senp7, Tfg,
Tbc1d23, Dcbld2, ENSMUSG00000086827, Cpox, Cldnd1, Nsun3, 4930453N24Rik, Zfp654, Mrpl39, Gabpa, Atp5pf, Gm49226, Map3k7cl, Paxbp1, 4931406G06Rik, Ifnar2, Dop1b, 1600002D24Rik, Prdm15, Zbtb21, ENSMUSG00000023795, Qki, Acat3, Acat2, Sod2,
ENSMUSG00000085705, Psmb1, Zfp213, Pkmyt1, Elob, Ccnf, Tsc2, Nthl1, Rps2, Snora64, Snora78, ENSMUSG00000090101, Msrb1, Spsb3, Antkmt, Stub1, Mrpl28, Axin1, Kifc5b, Stk38, ENSMUSG00000117007, ENSMUSG00000067575, BC004004, Mdga1, Ndufv3,
Pknox1, ENSMUSG00000093323, U2af1, Brd4, Gm26549, Wiz, ENSMUSG00000084600, Cyp4f17, Tap1, Psmb9, Rnf5, Dxo, Whr1, Zbtb12, Vwa7, Bag6, Ddr1, ENSMUSG00000093921, Zfp57, Supt3, Mad2l1bp, Gtpbp2, Abcc10, Mir6976, Mrpl2,
Klc4, Pex39, Taf8, Foxp4, Sgo1, Fem1a, Ndufa11, Vmac, Khsrp, Efna5, Myl12b, Ndc80, Mettl4-ps1, Ypel5, Xdh, Spast, Yipf4, Ltbp1, Eif2ak2, Cyp1b1, Hnrnpll, ENSMUSG00000117446, Rhoq, Ttc7, 4833418N02Rik,
Fbxo11, Ppp1r21, Jcad, ENSMUSG00000117641, Greb1l, Abhd3, 4930563E18Rik, Rbbp8, Gm50069, Cabyr, Gm49970, Gm29992, Gm50097, Taf4b, Rprd1a, Tpgs2, AW554918, Wdr33, Iws1, Apc, Reep5, Fam13b, Cdc25c, ENSMUSG00000097755, Egr1,
Ctnna1, Sil1, Gm50149, Ube2d2a, Pura, Slc35a4, Apbb3, Hars1, Hars2, Fchsd1, Dele1, 1700086O06Rik, Ndfip1, Nr3c1, Yipf5, Tcerg1, Lox, Snx2, Gramd2b, Megf10, Pcyox1l, Apcdd1, Gm50128, Atp8b1, Afg3l2,
Seh1l, Gm26910, Rab27b, Smad2, Ark2n, ENSMUSG00000056682, Adnp2, Naa12, Txnl4a, Ptgr3, Mrpl21, Ighmbp2, Ppp6r3, Ndufs8, Pold4, Lrfn4, Ccs, Ccdc87, Actn3, Zdhhc24, Gm54420, Yif1a, Sf3b2, Gm50203, Fosl1,
Ccdc85b, Efemp2, Scyl1, Ehd1, Gm14963, Men1, Vegfb, Stip1, Rcor2, Plaat3, Fth1, Fads1, Lrrc10b, Tmem109, Prpf19, Patl1, Psat1, 1110059E24Rik, Abhd17b, Glis3, Ak3, Rln1, Sgms1, Ifit1bl1, Pcgf5,
Gm47735, Fgfbp3, Frat1, Pyroxd2, Got1, Slc25a28, BC037704, Scd1, Ndufb8, Slc68a1, Wbp1l, Borcs7, Nt5c2, Gsto2, 1700054A03Rik, Smc3, Gm50402, Rbm20, Tcf7l2, Dclre1a, Nhlrc2, Afap1l2, Ablim1, Nanos1, Sfxn4,
Prdx3, Grk5, Prpf18, Mcm10, Echdc3, Gm13293, Gm37975, Rbm17, Ankrd16, Fbh1, Skida1, Mllt10, Gm13377, Acbd5, Dph7, Nsmf, ENSMUSG00000092845, Traf2, Edf1, Ubac1, Nacc2, Sptan1, Spout1, Kyat1, Lrrc8a,
ENSMUSG00000100747, Miga2, Ptpa, Gm32316, Ntmt1, Tor1a, Ass1, Nup214, Slc2a8, Garnl3, Pbx3, Mapkap1, Morn5, Ndufa8, Mrrf, Rbm18, Pdcl, Golga1, Ppp6c, Qtman, Acvr2a, ENSMUSG00000085357, Tnfaip6, Stam2, ENSMUSG00000084938,
4930555B11Rik, Pkp4, Tanc1, Wdsub1, Psmd14, Ssb, Dync1i2, Slc25a12, Metap1d, Sp3, Scrn3, Cirsr, Gpr155, ENSMUSG00000087176, Atf2, Zdhhc5, Slc43a1, Nr1h3, Arfgap2, Hsd17b12, Caprin1, Hipk3, Qser1, Ccdc34, Lpcat4,
Dph6, Gm13972, Gm13973, Spred1, Gm14137, Ino80, Nusap1, Oip5, Mapkbp1, AV039307, Ttbk2, Tgm5, Mapda, Lcmt2, Zscan29, Ppip5k1, Pdia3, Catsper2, Serf2, Duoxa1, Fbn1, ENSMUSG00000053615, Dtwd1, Fam227b, Mertk,
Nop56, Pank2, Pcna, ENSMUSG00000087377, Mcm8, Trmt6, Crls1, Gm14104, Tmx4, Dstn, Kiz, Xrn2, Nxt1, Fkbp1a, ENSMUSG00000087433, Fam110a, Trib3, Bcl2l1, Tm9sf4, Dynlrb1, Cpne1, Rbm12, Gm28036, Epb41l1, Rab5if,
5430405H02Rik, Ndrg3, Chd6, Acot8, Zswim3, ENSMUSG00000085129, Arfgef2, Znfx1, Zfas1, Gm25878, ENSMUSG00000098430, Snai1, Nfatc2, Zfp64, Rae1, Lsm14b, Dido1, Tpd52l2, Zc2hc1a, Fabp5, ENSMUSG00000048106, Tbl1xr1, Gm43672, Nceh1, Fndc3b,
Pld1, Eif5a2, 1700112D23Rik, Mecom, ENSMUSG00000085702, Actl6a, Ttc14, Mccc1, Mccc1os, Cetn4, Bbs12, Gm43439, Ankrd50, Jade1, Pcdh18, Noct, Gm30074, Dclk1, Pfn2, Selenot, Siah2, 4930593A02Rik, Dhx36, Slc33a1, Gm26850,
4931440P22Rik, Ccnl1, Gm37305, Schip1, Etfdh, 4930579G24Rik, Trim2, ENSMUSG00000074513, Sh3d19, 1700113A16Rik, Cct3, Tsacc, Smg5, Arhgef2, Khdc4, Gm43714, Fdps, ENSMUSG00000105204, Efna1, Adar, Ube2q1, 4632404H12Rik, Tpm3, Rab13, S100a16,
S100a6, Pi4kb, Psmd4, Vps72, Gabpb2, Gm16740, Prune1, Mindy1, Golph3l, Gm42671, Ensa, Mcl1, Rprd2, Prpf3, Gm26594, H4c14, Lix1l, Pias3, Notch2, ENSMUSG00000053957, Ttf2, Phtf1, Phtf1os, Slc16a1, Inka2,
Ahcyl1, Csf1, Ampd2, Gnai3, Psma5, ENSMUSG00000085102, Wdr47, Gpsm2, Stxbp3, Slc25a24, ENSMUSG00000105509, Dph5, A930005H10Rik, Gpr88, Alg14, Usp53, Prss12, ENSMUSG00000105784, Alpk1, Ostc, Cisd2, Manba, Gm4861, Eif4e, Mir1956,
Ctbs, Acadm, 1810013D15Rik, Cth, Ccne2, Rad54b, Pdp1, 1700123M08Rik, Tmem64, Ggh, Mdn1, Rars2, Orc3, C9orf72, ENSMUSG00000084828, Aco1, Aptx, Bag1, Chmp5, Gm25637, Kif24, Nudt2, Rpp25l, Sigmar1, Il11ra1,
Vcp, Hint2, Glipr2, Clta, Shb, Trmo, Tgfbr1, Smc2, Smc2os, Nipsnap3b, Klf4, ENSMUSG00000082613, Ctnnal1, Tmem245, Pakap, D630039A03Rik, Ptgr1, Dnajc25, ENSMUSG00000092345, Ugcg, Inip, Snx30, Prpf4, Cdc26, ENSMUSG00000085223,
Orm2, Tnc, Trim32, Megf9, Dennd4c, Gm12607, Caap1, Dock7, Gm12681, Jak1, Mier1, Slc35d1, Oma1, Plpp3, Dhcr24, Tmem59, Tceanc2, Lrrc42, Ift25, Glis1, ENSMUSG00000092723, Podn, Faf1, Tmem53, Armh1,
Slc6a9, Elovl1, Zfp691, Foxj3, Frg2f1, Cap1, Ppie, Akirin1, Ago3, Bsdc1, Iqcc, Ptp4a2, Zcchc17, Snrnp40, Trnau1ap, Med18, Sesn2, Gm12981, Atp5if1, Gm12999, Smpdl3b, Rpa2, Hmgn2, Cep85, Pafah2,
Man1c1, Rcan3, Nipal3, Pithd1, Hspg2, Hp1bp3, Ddost, Capzb, Spen, Pdpn, Zfp933, Miip, Fv1, Ube4b, ENSMUSG00000084807, H6pd, Eno1, Acot7, A430005L14Rik, Krit1, Ankib1, Abcb1b, Gm5106, Tmem243, Fam185a,
Ccdc146, Napepld, Psmc2, Dnajc2, Klhl7, Kcnh2, Abcb8, Abcf2, Smarcd3, Gm26608, Il6, Agbl5, ENSMUSG00000101678, Gtf3c2, Gpn1, ENSMUSG00000107142, Poln, Haus3, Grpel1, 2210406O10Rik, D5Ertd579e, Bloc1s4, Gm43701, Man2b2, Wfs1,
Msx1, Cpeb2, Qdpr, Lcorl, ENSMUSG00000105459, Sod3, ENSMUSG00000106808, Gm10441, Ugdh, Apbb2, Tmem33, Gm40314, Fryl, Sgcb, Gm43799, Usp46, Gm42802, Tmem165, Srp72, Hopx, Igfbp7, Cxcl5, Gm43086, Btc, Bmp2k,
Gm9484, Hnrnpd, Sec31a, Hpse, Lrrc8b, Pitpnb, ENSMUSG00000099219, Gm27680, Dynll1, ENSMUSG00000086368, Cox6a1, ENSMUSG00000107288, Bicdl1, Rbm19, Drc10, Tpcn1, Ddx54, Rita1, Mapkapk5, Adam1a, Gm42878, Acad12, P2rx4, Gm15751, Denr,
Ccdc62, Vps37b, ENSMUSG00000106261, Ubc, Aacs, Slc15a4, Gm43474, Nupr2, Kctd7, Rabgef1, Tyw1, Gtf2ird2, Abhd11, Tbl2, Bcl7b, Styxl1, Mdh2, Fis1, Cldn15, Ephb4, ENSMUSG00000029720, Fbxo24, Lrch4, Trappc14, 6330418K02Rik,
Dnaaf5, Gpr146, Gper1, Zfand2a, Iqce, Ap5z1, Fam220a, Smim10l3, Eif2ak1, Baiap2l1, Dmrt1i, Lnx2, Gm42791, 5930430L01Rik, N4bp2l2, Pds5b, Coxfa4, Tmem106b, Tes, Gm15473, Tspan12, Gm30270, Arf5, Calu, Tmem209,
Ssmem1, Copg2, ENSMUSG00000085321, Chchd3, Gm13857, Wdr91, Stmp1, Mtpn, Ssbp1, Gm38294, Zyx, Gm44284, Pdia4, Zfp956, Zfp862-ps, Repin1, Gm44965, Fam221a, Skap2, Gm44077, ENSMUSG00000098536, ENSMUSG00000099068, Nod1, Fam13a, Tmem150a,
Rnf181, Tcf7l1, ENSMUSG00000107440, Mthfd2, Gm43890, Tet3, B230319C09Rik, Gm44127, Spr, Sfxn5, Rab11fip5, Dusp11, 4930553P18Rik, Mxd1, Gm44414, Rab43, Gm5577, Rab7, Abtb1, Gm15612, Gm44207, Zxdc, Klf15, Nr2c2, ENSMUSG00000045095,
Frmd4b, ENSMUSG00000107558, Bhlhe40, Arl8b, Thumpd3, Gm43868, Mtmr14, Tatdn2, Hrh1, Plxnd1, Bms1, Rad52, ENSMUSG00000097831, Il17ra, Bcl2l13, Usp18, C1rl, Ptms, ENSMUSG00000055818, Gapdh, Ltbr, Ndufa9, Tead4, Gpr19, 2810454H06Rik,
Lockd, Atf7ip, Gm44140, Mgst1, Kras, Gm15706, Rassf8, ENSMUSG00000085658, Gm44086, Med21, Ppfibp1, Caprin2, Kmt5c, Isoc2b, Zfp524, Fiz1, Gm44973, Zfp865, Zfp667, Zfp954, Gm44697, Trim28, Arhgap35, Ap2s1, Dact3,
9330104G04Rik, Ppp5c, Mypop, Qpctl, Snrpd2, Tomm40, Zfp428, Rps19, 4732471J01Rik, Snrpa, Actmap, Akt2, Dyrk1b, Mrps12, Sars2, Hnrnpl, Ech1, Catsperg1, Zfp940, Gm26554, E130208F15Rik, Kmt2b, Mir3569, Tmem147, Tmem147os,
Atf5, ENSMUSG00000074141, Nup62, Gm15545, Prmt1, Irf3, Rcn3, Gm45669, E2f8, Gm2788, Herc2, Gm34121, Gm27252, Gm44752, Lrrc28, Synm, Gm45102, Gm44686, Chaserr, Klhl25, Isg20, Pex11a, Wdr93, Ap3s2, ENSMUSG00000097699,
Prc1, Zfp592, Gm44899, ENSMUSG00000109383, Stard5, Gm16638, Fah, Zfand6, 2610206C17Rik, Picalm, 2310010J17Rik, Tmem126a, Gm44907, Pcf11, Relt, Fchsd2, Fhip1b, Gm45885, Cavin3, Gm45667, Mrpl17, Swap70, Eif4g2, Galnt18, Mical2,
Eef2k, Nsmce1, Rabep2, Atxn2l, Maz, Mylpf, Tbc1d10b, Zfp553, Zfp688, Gm39090, Bcl7c, Mir762, Prss36, Fus, Mcmbp, Fgfr2, Acadsb, Ikzf5, Fam53b, Adam12, Bnip3, Mir210, Mrpl23, Fadd, Mrgprf,
Insr, Map2k7, Gm49320, Efnb2, ENSMUSG00000040467, Ankrd10, Mir7238, Gm45592, Rasa3, Upf3a, Erich1, ENSMUSG00000074461, Agpat5, Atp7b, Alg11, Mrps31, Gm45453, Gm15816, Lsm1, Bag4, Gm45411, Nrg1, Saraf, Lonrf1, Zdhhc2,
Mtus1, Ufsp2, Cfap96, Helt, Acsl1, Casp3, Primpol, Cpe, Msmo1, Sh2d4a, Zfp868, Zfp963, Klhl26, Myo9b, Haus8, Tpm4, Rab8a, Gm16091, Fam32a, Calr3, Nwd1, Tom1, Gm45822, Tmem184c, Slc10a7,
Lsm6, Gab1, ENSMUSG00000109587, Usp38, Gipc1, Samd1, Dcaf15, Podnl1, Nfix, 4921524J17Rik, 1700051O22Rik, Adcy7, Chd9, Gm45640, Mt2, Gm45774, Nup93, Arl2bp, Ciapin1, Coq9, Mmp15, Cklf, Ces4a, Matcap1, ENSMUSG00000110611,
Atp6v0d1, ENSMUSG00000104168, Ctcf, Gm5914, Edc4, Cyb5b, Psmd7, Phlpp2, Gm17344, Vac14, Aars1, Mlkl, Wdr59, 1700030J22Rik, Mbtps1, Foxc2, Mvd, Cdt1, Trappc2l, Galns, Def8, Pgbd5, Agt, Tsnax, Coa6,
Cep57, Fam76b, Sesn3, Tmed1, Kank2, Ccdc159, Tmem205, Swsap1, Zfp810, Herpud2, Gm29642, Aplp2, Prdm10, 4930517E14Rik, Ets1, ENSMUSG00000103259, Pate1, Gm48565, Sc5d, ENSMUSG00000097617, Nlrx1, Gm47204, Phldb1, Ift46, Ube4a,
Dixdc1, Fdxacb1, Cfap68, Layn, Psma4, AY074887, Rcn2, Hmg20a, Peak1, Sin3a, Ulk3, Arih1, Hexa, ENSMUSG00000095956, ENSMUSG00000111147, Pias1, Dennd4a, Parp16, Spg21, Trip4, Csnk1g1, Snx22, Aph1b, Aph1c, Gm17098,
Rps27l, Myo1e, Mns1, Atosa, Mapk6, 4933433G15Rik, Leo1, Lysmd2, Elovl5, Cox7a2, Phip, Syncrip, Morf4l1, Adamts7, Plscr1, Tfdp2, Rnf7, Pccb, Col6a5, Wdr82, Abhd14b, Parp3, Rrp9, Amigo3, 4930447F24Rik,
Gpx1, Gm37401, Mlh1, Epm2aip1, Glb1, Tmppe, Tgfbr2, Azi2, Myd88, Rpl14, Trak1, Gask1a, Lars2, Otud5, Kdm6a, Uxt, A230072C01Rik, Wdr44, Utp14a, Zfp449, Cetn2, Nsdhl, Emd, Tafazzin, Dnase1l1,
Pls3, Prkx, Gk, Fam90a1b, Apoo, Eda2r, Cxcr3, ENSMUSG00000099126, Atp7a, Chmp1b2, Tent5d, Brwd3, 2810403D21Rik, Nxt2, Vcf2, Iqsec2, Kantr, Vegfd, ENSMUSG00000102706, Eya1, Msc, ENSMUSG00000054493, Tmem70, Paqr8, Ptp4a1,
Rab23, Zfp451, Dst, Lman2l, Sema4c, Lipt1, Eif5b, Txndc9, Rnf149, Ecrg4, Gulp1, Col3a1, ENSMUSG00000105211, Gm8357, Ankrd44, ENSMUSG00000061863, Mpp4, Gm973, Cyp20a1, Klf7, Pikfyve, Fn1, Apol7d, Tns1, Obsl1,
Stk11ip, Slc4a3, ENSMUSG00000065055, Mff, ENSMUSG00000097564, Slc16a14, Pde6d, Cops7b, Gm37447, Neu2, Ugt1a7c, Ugt1a6b, Ugt1a6a, Sh3bp4, Scly, Ift54, Ankmy1, Farp2, Stk25, Gm28536, Thap4, Atg4b, Bcl2, Vps4b, Serpinb5,
Tfcp2l1, Ralb, Tmem177, Tmem37, 3110009E18Rik, Ccdc93, Gpr39, Nckap5, Ccnt2, 2900009J06Rik, Zranb3, R3hdm1, Gm28857, Slc41a1, Elk4, ENSMUSG00000088779, Dstyk, Gm28441, Gm38140, Ppfia4, Cyb5r1, Rabif, ENSMUSG00000096712, Lgr6, Timm17a,
Gpr25, Gm26781, Glrx2, Edem3, 2810414N06Rik, Smg7, Sec16b, Gm36975, Tnfsf18, Vamp4, Prrc2c, ENSMUSG00000092188, Nme7, Blzf1, Gm37184, Gm20743, Mpc2, Dcaf6, Lrrc52, Gm20711, Hsd17b7, 3110045C21Rik, Fcrlb, Usp21, Dcaf8,
Igsf8, Opn3, Chml, Spmip3, Hnrnpu, Coq8a, H3f3a, H3f3aos, Tmem63a, Ephx1, Mia3, Taf1a, Mtarc2, Spata17, Gpatch2, Vash2, Flvcr1, Nenf, Ppp2r5a, Kcnh1, Plxna2, Ccdc170, Esr1, Cnksr3, Ulbp1,
Lats1, Katna1, Ginm1, B430219N15Rik, Sash1, Utrn, Heca, Bclaf1, ENSMUSG00000069713, Raet1e, Tbpl1, LOC139637970, Vnn3, Stx7, Med23, Rnf146, Gm30698, Rnf217, Tspyl4, Hdac2, Slc16a10, Wasf1, Armc2, 1700016J18Rik, 9030612E09Rik,
Pdss2, Cd24a, Gm48061, Gm5950, Popdc3, Gm15934, Hace1, Ascc3, Nus1, Asf1a, Man1a, Gm16998, Serinc1, Smpdl3a, ENSMUSG00000055958, Septin10, Sowahc, P4ha1, Ppa1, Ddx50, Hnrnph3, Pbld2, ENSMUSG00000112267, Reep3, Zfp365,
Ccdc6, Gm48023, Ipmk, Rsph14, Rab36, Ddt, Gstt1, S100b, Lss, Cstb, Tpgs1, Polrmt, Polr2e, Atp5f1d, Gamt, Adamtsl5, Rexo1, Klf16, Sf3a2, Plekhj1, Timm13, Map2k2, Zbtb7a, Mfsd12, Gna11,
Nuak1, Gm47962, Tcp11l2, Ric8b, Gm15990, Gm30073, Hal, Usp44, Gm48126, Cep83, Cep83os, Socs2, 5730420D15Rik, Cep290, Tmtc3, Ppp1r12a, Gm48851, Phlda1, Slc35e3, Irak3, Llph, Hmga2, Wif1, Gm47972, Mettl1,
Eef1akmt3, Pip4k2c, Mbd6, ENSMUSG00000092593, ENSMUSG00000086499, Stat6, Pan2, Ankrd52, Rnf41, Rps26, Cdk2, Pym1, Tmem198b, Dnajc14, Cd63, Patz1, Selenom, 4921536K21Rik, Dusp18, Sec14l4, Gm11955, Castor1, Nf2, Xbp1, Zmiz2,
Tns3, Upp1, Fignl1, Sec61g, Otx1, Prorsd1, ENSMUSG00000085165, Rtn4, Gm12094, Eml6, Acyp2, Psme4, Stc2, Stk10, Ttc1, Gm12153, Rnf145, Ebf1, Gm37695, Thg1l, Sgcd, Trim7, Tbc1d9b, Maml1, Phykpl,
Vdac1, Septin8, Slc22a5, P4ha2, Cdc42se2, Gm2a, Cnot8, Zfp39, ENSMUSG00000086063, Trim17, H2ac25, H2bc26, ENSMUSG00000106175, Zkscan17, 4933439C10Rik, Flcn, ENSMUSG00000087249, Pemt, Alkbh5, Map2k3os, Aldh3a1, Gm12272, Epn2, Specc1, Ncor1,
Tvp23b, Arhgap44, Map2k4, Zkscan6, Adprm, Sco1, Myh10, Pfas, Vamp2, Cntrob, Trappc1, Eif4a1, Tnfsfm13, Tnfsf12, Nlgn2, Tmem256, Eif5a, Vmo1, Xaf1, Ggt6, Zzef1, Cyb5d2, Tax1bp3, Emc6, Rtn4rl1,
Mir22hg, Crk, Rflnb, Tlcd3a, Timm22, Cpd, Phf12, Spag5, Poldip2, Vma12, Wsb1, ENSMUSG00000084969, Adap2, Rnf135, Rhot1, Rhbdl3, Gm17268, Rffl, Rad51d, Slfn9, Mmp28, Taf15, Wfdc21, Aatf, Chct1,
Bcas3os2, Rnft1, Rad51c, Tex14, Mrps23, Scpep1, Nog, ENSMUSG00000085798, Cacna1g, Lrrc59, Samd14, Dlx4, Spop, Phospho1, Snf8, Cdk5rap3, D030028A08Rik, Socs7, Pcgf2, Cacnb1, Pgap3, Zpbp2, Krtap1-3, Krtap16-1, Dhx58,
Retreg3, Tubg1, Coa3, Gm28156, Rundc1, Gm27029, Ptges3l, Vat1, Etv4, Ccdc43, Dcakd, Gosr2, C130046K22Rik, Ace, Dcaf7, Taco1, ENSMUSG00000085255, Snord104, Gm22711, ENSMUSG00000105884, Tex2, Smurf2, ENSMUSG00000099125, Prkca, Prkar1a,
Map2k6, Kcnj2, Sox9, 4732490B19Rik, Sstr2, Kctd2, Atp5pd, Slc25a19, Grb2, Galk1, H3f3b, Trim47, Trim65, Septin9, Gm11734, Gm20708, Lgals3bp, Endov, A930037H05Rik, Bahcc1, Slc25a10, P4hb, Pcyt2, Mafg, Notum,
Cenpx, Lrrc45, Cbr2, Csnk1d, Tbcd, Adcy3, Gm6682, Klhl29, Ldah, ENSMUSG00000112694, Wdr35, Asap2, Cpsf3, ENSMUSG00000062352, Id2, Cmpk2, Pxdn, Gm48809, Ccdc71l, Gm18726, Polr1f, Immp2l, Arhgap5, Psma6, Brms1l,
Mipol1, Prps1l3, Mgat2, Rpl36al, Dnaaf2, 9330151L19Rik, Gm49383, L2hgdh, Dmac2l, Nin, Tmx1, Gm48143, Ppm1a, Gm8075, Rhoj, Wdr89, Sgpp1, Gphn, Gm48226, Plek2, Rad51b, Zfyve26, Actn1, Gm26796, Cox16,
Riox1, Gm26571, Dnal1, Abcd4, Ylpm1, Acyp1, Tgfb3, Gm48008, Cipc, Adck1, Gm5655, Ston2, Sel1l, Spata7, Zc3h14, Ttc8, Foxn3, Ttc7b, Fbln5, Btbd7, Syne3, Glrx5, ENSMUSG00000113722, Papola, Vrk1,
Slc25a29, Gm47980, Mir432, ENSMUSG00000097451, B830012L14Rik, ENSMUSG00000113361, ENSMUSG00000097081, Mark3, 2810029C07Rik, Trmt61a, Klc1, ENSMUSG00000103898, ENSMUSG00000113830, Btbd6, Zfp386, Zmynd11, Ero1b, Gm48017, AW209491, Gm18131, H2ac14-ps, H2bc14, H2ac15, H2bc15, ENSMUSG00000105580,
H1f5, H2bc22, H2ac22, ENSMUSG00000106281, Zfp322a, H4c8, Gm11335, H3c6, Gm11338, A330102I10Rik, Mboat1, ENSMUSG00000085620, Gmds, ENSMUSG00000113965, Serpinb1a, 1110046J04Rik, Serpinb6a, Ripk1, Tubb2b, Psmg4, Pxdc1, Gm15908, Gm48746, ENSMUSG00000114665, ENSMUSG00000114525,
Gm33195, Gm34276, Kif13a, Tpmt, Kdm1b, Gm36346, Zfp169, ENSMUSG00000053181, Ptpdc1, Spin1, Syk, Nfil3, Arl10, Nsd1, Mxd3, Lman2, Mir6945, Pdlim7, Slc25a48, Smad5, ENSMUSG00000098614, ENSMUSG00000098732, Hnrnpa0, Kif27, Gm47602,
Zfp367, Gm47513, Cdc14b, 1810034E14Rik, Cdk20, ENSMUSG00000113696, ENSMUSG00000113796, Slc6a19, Pdcd6, Gpr150, Arb2a, Ccnh, Zcchc9, Msh3, Dhfr, Tent2, Scamp1, 1700029F12Rik, Gfm2, Nsa2, Enc1, ENSMUSG00000092116, Map1b, Zswim6, Pde4d,
Mir1904, Mier3, Map3k1, ENSMUSG00000085204, Arl15, Gm47479, Itga1, Gm49395, Gm47336, Nim1k, ENSMUSG00000114369, ENSMUSG00000084541, Ngly1, Oxsm, Top2b, Ecd, Fam149b, Chchd1, ENSMUSG00000097577, Plau, Gm37590, Zcchc24, Anxa11, Slmap, Dennd6a,
Prkcd, Mustn1, Gm30556, Ccser2, Cdhr1, Tspan14, Txndc16, Gpr137c, 4933425B07Rik, Gm49319, Cgrrf1, ENSMUSG00000061510, Fbxo34, 4930447J18Rik, Tmem260, Klhl33, Gm49342, Pnp, ENSMUSG00000114985, Arhgef40, Zfp219, Gm49086, Lrp10, ENSMUSG00000115767, Haus4,
Acin1, Efs, Psme1, Cbln3, Khnyn, Zmym2, Ift88, Micu2, ENSMUSG00000097303, Cab39l, Setdb2, Spata13, Ints6, Mtmr9, Gm48449, Pdlim2, Hr, Gm41206, Rcbtb2, Lpar6, Med4, Sucla2, Cog3, 1700108F19Rik, Bora,
Mzt1, Lmo7, Obi1, Spry2, Dnajc3, Uggt2, Gm16835, Ipo5, Tm9sf2, ENSMUSG00000085615, Clybl, Pcca, Rimoc1, Gm2093, Ptger4, Nipbl, Amacr, Adamts12, Npr3, Gm5468, Retreg1, Cmbl, Gm32618, Matn2, Cox6c,
ENSMUSG00000084316, Gm15941, 2310043O21Rik, Gm45924, Rims2, Gm49438, Utp23, Dscc1, Deptor, Gm9920, Ntaq1, Pvt1, ENSMUSG00000098998, Cyrib, Asap1, Adcy8, Ndrg1, ENSMUSG00000091412, ENSMUSG00000116289, St3gal1, Zfat, Peg13, Trappc9, ENSMUSG00000099958, Gm28976,
Ly6g2, Gm28113, 9030619P08Rik, Ccdc166, Sack1h, Hgh1, Hsf1, Bop1, Adck5, Gm49413, C030006K11Rik, Gm17271, Zfp7, Gm49527, Apol6, Apol7a, Eif3d, Kctd17, Triobp, ENSMUSG00000116287, Gtpbp1, Dnal4, 8430426J06Rik, Xpnpep3, St13,
L3mbtl2, Csdc2, Pmm1, Septin3, Gm29019, Serhl, Cyb5r3, Gm49463, Mcat, Ttll12, Creld2, Alg12, Ncaph2, Lmf2, C230037L18Rik, Abcd2, Rapgef3, Hdac7, Pfkm, Snora2b, Adcy6, Wnt1, Gm49437, ENSMUSG00000116506, Rhebl1,
Prph, Prpf40b, Tmbim6, Bcdin3d, ENSMUSG00000116311, Atf1, Acvr1b, Krt80, Krt83, Gm5414, Eif4b, Hoxc13, Gm37322, Zfp174, Crebbp, Mettl22, Socs1, ENSMUSG00000076258, Ercc4, Bfar, Pphln1-ps1, Rrn3, Mpv17l, Pdxdc1, Nde1,
Abcc1, Ube2v2, Cebpd, Lztr1, Thap7, Gm49785, P2rx6, Lrrc74b, Slc7a4, AA914427, Chrd, Map3k13, 1300002E11Rik, Senp2, Etv5, Eif4a2, Masp1, Rtp4, Gm45338, P3h2, Fam43a, ENSMUSG00000087605, ENSMUSG00000116617, E130310I04Rik, Slc49a4,
Hspbap1, Timmdc1, Arhgap31, 4932412D23Rik, Gm9968, Ccdc191, Qtrt2, Naa50, Atp6v1a, Usf3, Rmp64, Plcxd2, Gm18694, ENSMUSG00000022639, Tmem45a, Gm15839, Nit2, ENSMUSG00000097876, Cggbp1, ENSMUSG00000102562, D16Ertd472e, App, Gm49570, Cct8, B130034C11Rik,
Gm49704, Scaf4, Il10rb, ENSMUSG00000097139, Runx1, Morc3, ENSMUSG00000116927, Chaf1b, Pigp, Ttc3, Ets2, A630089N07Rik, Scaf8, Gm21926, Arid1b, Zdhhc14, Dynlt1b, Ezr, Rsph3b, Gm49719, ENSMUSG00000023809, Agpat4, Gm49959, Tbp, Zfp960,
Gm5165, Riok2, Gm53028, Zfp160, Zfp53, Cldn9, Paqr4, Flywch1, Gm16275, Amdhd2, Tbc1d24, Tedc2, Abca3, Rnps1, D330041H03Rik, Tbl3, Nubp2, Nme3, Ift140, Cramp1, Ube2i, Chtf18, Rpusd1, Rhot2, Mettl26,
Zbtb9, Gm50253, Bak1, Itpr3, Lemd2, Gm49773, Hmga1, Gm49774, Gm49802, ENSMUSG00000002250, Ppil1, Gm50068, ENSMUSG00000086534, Tuba-rs1, Btbd9, Gm50240, Glo1, Pdxk-ps, Cyp4f16, Zfp871, ENSMUSG00000091968, Cyp4f14, Zfp414, Cd320, BC051226,
Gm19412, Rgl2, Ehmt2, Lsm2, ENSMUSG00000073415, Vars2, Nrm, H2-T22, Gm6034, Trim39, Or1o4, Cenpq, Mmut, ENSMUSG00000089849, Aars2, Mea1, Klhdc3, Gnmt, Bicral, Ubr2, Frs3, Gm21981, Yju2, Gm16712, Mpnd,
Ubxn6, Plin3, Dus3l, Rfx2, Mllt1, Fbxl17, Tmem232, Ralbp1, ENSMUSG00000117335, Ankrd12, Ddx11, Mtcl1, Gm49937, Clip4, Gm25406, Memo1, Dpy30, Birc6, Rasgrp3, Fam98a, Fez2, Cebpzos, Cebpz, Ndufaf7, Atl2,
Srsf7, Ttc39d, Dhx57, Morn2, Gm29052, Eml4, Srbd1, 2010106C02Rik, ENSMUSG00000117628, Socs5, Mcfd2, Foxn2, Map3k8, 4833419F23Rik, Gm50096, Zfp438, Mpp7, Fzd8, Lama3, Gm50063, Cdh2, B4galt6, Garem1, Dtna, Galnt1,
Ammecr1l, Polr2d, Gm26533, Ercc3, Wdr36, Hspa9, Sting1, ENSMUSG00000091842, Gm41693, Cd14, Tmco6, Gm29994, Rnf14, Gm23205, Gnpda1, Spry4, ENSMUSG00000118257, ENSMUSG00000085289, Gm41708, Trim36, ENSMUSG00000103616, Gm49973, Marchf3, Prrc1, Dctn4,
Piezo2, Impa2, Psmg2, Cep76, Ptpn2, Ldlrad4, Cxxc1, ENSMUSG00000076229, ENSMUSG00000117754, Zbtb7c, Katnal2, Siglec15, Slc66a2, Cndp2, Cyb5a, Mir6984, Lrp5, Kmt5b, Chka, ENSMUSG00000082848, Tcirg1, Acy3, Cdk2ap2, 2010003K11Rik, Top6bl,
Ap5b1, Map3k11, Pcnx3, Ltbp3, Malat1, Macrod1, Cox8a, Spindoc, ENSMUSG00000099923, Slc3a2, Hnrnpul2, Ttc9c, Lrrn4cl, Ganab, Rab3il1, ENSMUSG00000118330, Dtx4, Fam111a, Gna14, Vps13a, Gm50276, Rorb, ENSMUSG00000053279, ENSMUSG00000118047, Apba1,
Dock8, Kank1, D930032P07Rik, Rcl1, Uhrf2, Minpp1, Gm54639, Gm50239, Fas, Ch25h, Gm26902, Lipa, Btaf1, A330032B11Rik, Hhex, Gm38345, Myof, Cep55, ENSMUSG00000069554, Tctn3, Entpd1, Blnk, Frat2, Zdhhc16, Exosc1,
Marveld1, Mir3085, Gm25216, Entpd7, Chuk, Scd2, Scd4, Mir6405, Slf2, Oga, Pitx3, Gbf1, Nfkb2, 4833438C02Rik, Sh3pxd2a, Gsto1, Xpnpep1, Add3, Gpam, ENSMUSG00000118099, Gm32441, Trub1, Gfra1, Hspa12a, Dennd10,
Meig1, Cdnf, Msantd7, Hspa14, Ucma, Camk1d, Proser2, ENSMUSG00000087485, Celf2, Pter, Trdmt1, Dnajc1, Bmi1, 4930426L09Rik, Pip4k2a, 4930447M23Rik, Enkur, Thnsl1, Tor4a, Ndor1, Tmem203, Uap1l1, Entpd2, Phpt1, Rabl6,
Qsox2, Inpp5e, Cacfd1, Tsc1, Setx, Urm1, Odf2, Set, Pkn3, Phyhd1, Dolpp1, Crat, BC005624, Usp20, Ptges2, St6galnac6, Ak1, Fpgs, Cdk9, Mir2861, Mir3960, Sh2d3c, ENSMUSG00000085087, Hspa5, Rc3h2,
Lhx2, ENSMUSG00000085201, Gm13474, Rif1, Acvr1, Ccdc148, Marchf7, Itgb6, Cobll1, ENSMUSG00000086881, ENSMUSG00000064263, Itga6, Pdk1, Rapgef4, Map3k20, Atp5mc3, Ube2e3, Itprid2, Itgav, Med19, Tmx2, Gm28635, Clp1, Timm10, Rapsn,
Psmc3, Gm13778, ENSMUSG00000085976, Accs, ENSMUSG00000085417, Cd44, Apip, Pdhx, ENSMUSG00000087473, Elp4, Immp1l, Lin7c, Fmn1, ENSMUSG00000099470, Gm36979, Gm13986, Eif2ak4, Ccdc9b, Bahd1, Chst14, Knl1, Oip5os1, Rtf1, Pla2g4b, Snap23
